SREK1 (Homo sapiens): relations recorded in MSigDB transcription factor motif sets

SREK1 has its expression controlled by ALX1; AR; BPTF; CDC5L; E2F1; EN1; FOXA1; FOXM1; FOXN1; FOXO1; FOXO3; FOXO4; GATA1; GATA4; HNF1A; IRF1; IRF2; IRF8; LEF1; MECOM; MEF2A; NR3C1; PAX4; PBX1; PDX1.
SREK1 has its expression controlled by PGR; PITX2; POU2F1; SOX5; SRF; SRY; STAT1; STAT5A; TFDP1; TLX2; TP53; TRAF4; VDR.